Allopregnanolone
Homo sapiens, DSigDB

Evidence: PubChem bioassay activity

Targets (1):
- NLRP3 (NLR family pyrin domain containing 3)
